Organism: Saccharomyces cerevisiae
Source: YeastEnrichr library GO Molecular Function 2018
Set type: genes annotated to a Gene Ontology molecular function

Genes (102):
- STP2 (Stp2p)
- UPC2 (Upc2p)
- TBF1 (Tbf1p)
- PDC2 (Pdc2p)
- TEC1 (Tec1p)
- GZF3 (Gzf3p)
- NRG1 (transcriptional regulator NRG1)
- EUC1 (Euc1p)
- YRR1 (Yrr1p)
- PGD1 (Pgd1p)
- SWI5 (DNA-binding transcription factor SWI5)
- SPT15 (TATA-binding protein)
- NRG2 (Nrg2p)
- PHO2 (Pho2p)
- SUM1 (Sum1p)
- HAA1 (Haa1p)
- CBF1 (Cbf1p)
- MED4 (Med4p)
- RDS1 (Rds1p)
- AZF1 (Azf1p)
- ASP3-3 (asparaginase ASP3-3)
- YAP7 (Yap7p)
- SRB5 (Srb5p)
- HSF1 (stress-responsive transcription factor HSF1)
- HAP5 (Hap5p)
- RDS2 (gluconeogenesis transcription factor RDS2)
- YOX1 (Yox1p)
- POG1 (Pog1p)
- SWI6 (transcriptional regulator SWI6)
- YLL054C (uncharacterized protein)
- UGA3 (Uga3p)
- ABF1 (DNA-binding protein ABF1)
- GCN4 (amino acid starvation-responsive transcription factor GCN4)
- GAL4 (galactose-responsive transcription factor GAL4)
- RGT1 (Rgt1p)
- HAP3 (Hap3p)
- BAS1 (Bas1p)
- FHL1 (Fhl1p)
- ARR1 (Arr1p)
- SWI4 (SBF complex DNA-binding subunit SWI4)
- VHR1 (Vhr1p)
- STP1 (Stp1p)
- GCR1 (transcription regulator GCR1)
- MIG3 (Mig3p)
- GLN3 (nitrogen-responsive transcriptional regulator GLN3)
- SRB4 (Srb4p)
- THI2 (Thi2p)
- HAP2 (transcription activator HAP2)
- CAT8 (DNA-binding transcription factor CAT8)
- XBP1 (Xbp1p)
- SIP4 (Sip4p)
- RPN4 (stress-regulated transcription factor RPN4)
- SRL3 (DNA-binding protein SRL3)
- HMS2 (Hms2p)
- GSM1 (Zn(II)2Cys6 transcription factor GSM1)
- FZF1 (Fzf1p)
- HAP1 (Hap1p)
- UME6 (DNA-binding transcriptional regulator UME6)
- ACE2 (DNA-binding transcription factor ACE2)
- FAP1 (Fap1p)
- OAF1 (oleate-activated transcription factor OAF1)
- ASP3-1 (asparaginase ASP3-1)
- LYS14 (Lys14p)
- LAP3 (bleomycin hydrolase)
- RFX1 (Rfx1p)
- ASP3-4 (asparaginase ASP3-4)
- ASP1 (asparaginase ASP1)
- PIP2 (oleate-activated transcription factor PIP2)
- RSC3 (Rsc3p)
- ADR1 (DNA-binding transcription factor ADR1)
- SSN8 (cyclin-dependent protein serine/threonine kinase regulator SSN8)
- MOT3 (Mot3p)
- MBP1 (transcription factor MBP1)
- PUT3 (Put3p)
- GIS1 (histone demethylase GIS1)
- ARG80 (Arg80p)
- MAC1 (Mac1p)
- MIG1 (transcription factor MIG1)
- PDR8 (Pdr8p)
- MGA1 (Mga1p)
- SKN7 (kinase-regulated stress-responsive transcription factor SKN7)
- GAT1 (Gat1p)
- ASP3-2 (asparaginase ASP3-2)
- MED8 (RNA polymerase II mediator complex subunit MED8)
- ZAP1 (Zap1p)
- SKO1 (Sko1p)
- ERT1 (Ert1p)
- MIG2 (Mig2p)
- HOT1 (Hot1p)
- YHP1 (Yhp1p)
- FKH1 (forkhead family transcription factor FKH1)
- MCM1 (transcription factor MCM1)
- ECM22 (Ecm22p)
- ARG81 (Arg81p)
- PHO4 (phosphate-sensing transcription factor PHO4)
- DAL80 (Dal80p)
- CUP2 (Cup2p)
- CUP9 (Cup9p)
- RME1 (Rme1p)
- MSN1 (Msn1p)
- SFL1 (Sfl1p)
- AFT2 (Aft2p)

Set: RNA polymerase II regulatory region sequence-specific DNA binding (GO:0000977)
